GO term: box H/ACA telomerase RNP complex
Species: Canis lupus familiaris
Database: Gene Ontology annotations
Description: A box H/ACA ribonucleoprotein complex that contains the RNA component of vertebrate telomerase, the enzyme essential for the replication of chromosome termini in most eukaryotes. This ribonucleoprotein complex is a structural box H/ACA RNP, which does not have the catalytic pseudouridylation function shared by the majority of H/ACA RNPs present in the cell.
Identifier: GO:0090661
Parent terms: is a box H/ACA RNP complex; is a nuclear protein-containing complex; part of telomerase holoenzyme complex
Aspect: cellular component
Evidence codes: IEA electronic annotation

Genes annotated directly (2):
- DKC1 (dyskerin pseudouridine synthase 1): part of, IEA
- NHP2 (NHP2 ribonucleoprotein): part of, IEA
